Organism: Mus musculus
Source: ChIP-Atlas target genes
Method: ChIP-seq peaks within 1 kb of the transcription start site, averaged over public experiments; at most 1,000 genes are listed

Genes ranked by mean peak score (1000):
Cst3, Sdhaf1, Kat7, Dph5, N4bp2l1, Vmn2r4, Myf6, Defb46, Slc35a4, Apbb3, Slc6a12, Fhl1, Zfyve9, Or8u10, Itih1, Csf2rb2, Smap2, Toporsl, Pla2g4a, Klhl22, Asmt, Tlr6, Atp1b4, Kif2b, Gnat2,
Zfp770, Or1x2, Csf2rb, Mars1, Stard10, Atp2b1, Ctcfl, Fblim1, Sun1, Eif4g3, Phyh, Gm6812, 2200002J24Rik, Slc26a6, Or5p62, G0s2, Naip2, Pja1, Rchy1, Ptprj, Dffb, Serpina1d, Kcnip1, Rbpms, Gabrb2,
Prodh, Csk, Atp5mj, Cyp2j13, Lypla2, Cntnap3, Ndnf, Slc6a6, H1f8, Kbtbd7, Eif4ebp2, Nudt7, Or6c3, Dennd2d, Nol6, Rbm31y, Gm21379, Eif4e, Lmbrd1, Rps29, Tmem144, Ap1m2, Zzz3, Flacc1, Oas1d,
Zbtb45, Spop, Tlcd3b, Pdss1, Ubr2, Adora3, Nhsl1, Tmem229a, Slc5a4b, Rad51d, Cep131, Pafah2, Gid4, Mad2l2, Zfp617, Tnrc6b, Stc2, Hivep3, Cln3, Apobr, Or4b1d, Cyp2b9, Polr3gl, Olfm5, Usp15,
Shisal2b, Fads2b, Irag2, Pbxip1, Gnptab, Mtss2, Cycs, Lims1, Tmem229b, Pold4, Or2t45, Cdh7, C1rl, Nsun4, Mpl, Vstm2a, Slc1a2, Qrfpr, Hpgds, Fam216b, Ttc17, Ttc41, Stxbp5l, Sfi1, Edc3,
Egln2, Defb9, Lypd2, Rab27a, Mpp7, Kcnn2, Tank, Zfp52, Hspe1, Hspd1, Rc3h1, Myh14, Ca5b, Draxin, Cyp2j8, Asb2, Vps35l, 4930596D02Rik, Zcchc24, Rasgrf1, Bcl2a1d, Madd, Dhrs9, Reps2, Fig4,
Ak9, Mapkapk2, Lzts2, Pms2, Aimp2, Slc66a3, Chit1, Or10al7, Cd300e, H6pd, Tlr4, Marcksl1, Ubac1, Relt, Or10al5, Clcn4, Pik3r6, Socs2, Rapgef2, 1700019A02Rik, Tcf12, Spint5, Or52m2, Kyat1, Nrbf2,
Hif1a, Apoc2, Slc30a3, Taf9b, Or52b1, Or1m1, Lgi4, Itprid1, Gpr35, Ift22, Cacnb4, Pex5l, Myt1l, Dync2i2, Krt40, Wnt5b, Dgat1, Proc, Slc22a8, Ltf, Mas1, Mrc2, Hycc1, Ccdc81, Tmem267,
Isy1, Or51f23b, Nlrc4, H2-L, H2-D1, Or13d1, Irf9, Hoxd3, Cmklr1, Lair1, Shld1, Raet1d, Ttll6, Cd300lf, Klre1, Cdyl, Picalm, Mef2b, Mctp1, Cenpa, Ifi44l, Fgf1, Ubxn6, Hdgfl2, Aadacl2fm2,
Smco3, Oas1e, Bsnd, Tacc2, Ptk2b, Ankrd66, Sorl1, Map1a, Brinp1, Ampd3, Prcd, Hacl2, Fcgr4, Twf2, Nkain3, Rasal1, Celf4, Map2k6, Prkd2, Kiz, Casr, Mindy4, Sgms2, Pramel50, Pramel37,
Grem2, Cfl2, Ino80, Tmem52b, Sav1, Mideas, Or10g3b, Msgn1, Slc11a1, Lurap1l, Mrtfa, Ccng2, Tshz2, Paip1, Rhox2d, Lemd3, Or52n5, Galnt18, Rbks, Babam2, Sema3a, Smgc, Cenpb, Sox9, Helb,
Ino80c, Abcc9, Snai1, Hdhd3, Baz1b, Zhx2, Rps3a1, Gns, Isl1, Cd36, Gpr84, Dhrs7b, Tmem161a, Rgs17, Ghr, Arhgap9, Tnnt2, Minar1, Vmn1r208, Smc5, Phf24, H4c3, Or10d5j, Or5d41, Tnni2,
Rttn, Tspan9, Spred1, Mgarp, H4c11, Slc25a25, Or6c38, Tet3, Gtf2e2, Nr4a3, Cav1, Ywhag, Ifnar2, Msantd3, Fcrl1, Six4, Etl4, Serpina9, Efr3b, Ier2, Dlgap3, Zfp365, Ak5, Sec24c, Pmvk,
Nek9, Rragd, Rnf150, Prr5l, Ccl5, Synpr, Actl9, 1700016H13Rik, Trp53rkb, Mlph, Prdm14, Nle1, Mtpap, Kcnn4, Phospho2, Cfap210, Or4a47, Det1, Mlip, Lats2, Tmcc3, Rdm1, Greb1, Fcer2a, Inpp1,
Gapt, Or2t43, Ccnt2, Pglyrp1, Oit3, Rheb, 4930438A08Rik, Tfap2b, Nlgn3, Or8g2, Nrxn3, Cr2, Fastkd1, Zfp57, Foxp1, Coa7, Tfdp1, Rims3, Bpifb3, Samd9l, Btc, Sgk1, Pdgfrl, Slc22a1, Zfp667,
Or8j3c, Il5ra, Ciart, Zfp280c, Scgb1b30, Lin28a, Grm6, Gm5111, Slc12a9, Wnt8b, Calml4, Cdkn1a, Or2a14, Slc26a11, Sgsh, S100a3, Maml3, Alyreffm9, Alyreffm4, Lmod1, Slc4a10, Il2rb, Ampd1, Klhdc7a, Meis2,
Fhit, Ranbp2, Mlkl, Samd4, Nog, Capn3, Ubac2, Ms4a3, Prkce, Plac8l1, Plxna4, Mthfd2, Robo2, Txlnb, Fbxw7, Sox5, Bcl2l2, Miip, Fv1, 9530068E07Rik, Gnpnat1, Slc39a8, Oasl1, Guf1, Or51e1,
Fam171b, Pkm, Or2ak5, Tlr12, Pik3cd, Adra2b, Fcrlb, Spen, H2bc6, Uckl1, Pfkm, Nuak2, Cox14, Tfpi, Spz1, Bcl2a1b, Mmgt2, Lrrc75a, AI182371, Prkx, Hapstr1, Cyth1, Slc7a7, Kifc1, Uri1,
Bckdhb, Acer3, Or6f2, Pax6, Tubb1, Ern1, Denr, Xpc, Lsm3, Cacfd1, Gm28455, Arhgap6, Shcbp1l, Or4d1, Kifc5b, Gm34593, Mitf, Zmiz2, Rfx1, Chrm1, Arpp21, Rp9, Lrrc55, Sh3bp2, Arhgef1,
Stk40, Tmem134, Aip, Tex13a, Nectin4, H4c6, Dnajc11, Zfp69, Tnfaip3, Ticrr, Clec4e, Or6c2, Tas2r120, H4c9, Gm5885, Cbx7, Tagap, Nkain2, Cyp2b13, Selenoi, Ktn1, Gm4988, Ttc12, Gabrb1, Dnajc12,
Lrrc4c, H2-K1, Helt, Fbxl16, Samsn1, Cldn19, Angptl4, H2ac19, H2ac18, Rbm43, Abtb1, Olfml2b, Ddx18, Cox18, Plce1, Hip1, Otof, Npdc1, Igsf10, Pdrg1, Pogk, Ccdc174, Adamts7, Adamts12, Spi1,
Ffar1, H4c8, Themis2, Rsad2, Gucy1a1, Garin1b, Cd27, Pon1, Dhx37, Cyp4f14, Crebzf, Col6a6, Lgals3, Ccdc179, Dpp6, Htr5b, Smco4, L3mbtl3, Xkrx, Or10aa1, Csf1r, Slfn2, Insyn2b, Grm1, Fez1,
Hmgcl, Aftph, Lypd8l, Ubqln5, Bmp7, Tpst2, Btbd1, Has1, Prdx3, Lelp1, Alyreffm8, Alyreffm7, Alyreffm6, Bdnf, Ankrd37, Krt33b, Aifm2, Smim31, Slc39a10, H4c1, Cyfip2, Card10, Trim23, Trappc13, Shld3,
H3c15, H3c14, Rgs14, Dusp10, Azin2, 1700056E22Rik, Chrd, Phc2, Pigx, H2ax, Cep19, Arhgap31, Defb2, Unkl, Ifi47, Zfp809, Serpinb8, Or10ab4, Fut8, Ehd1, Clec3a, Clec12a, Acmsd, Hk1, Usp19,
Gab3, Appl2, Or11m3, H4c4, Timm17b, Pqbp1, Ssbp3, Zfp386, Prkrip1, Bbs7, Zfp819, Smc4, Ift80, Gtf2h4, Sec11a, Cpne3, Atp2b3, Rab15, Syt5, Cd209e, Bin2, Msr1, Ankrd55, Ralgapa2, Baalc,
Thra, Prrc2a, Olr1, Gngt2, Abi3, Gbp8, Ap1s3, Rab9b, Nup93, Gtf3a, Dnm1, Prrg1, B3gat1, Arhgap24, Apol8, Inpp4b, Stmp1, Sspn, Or10ag2, Snorc, Lsamp, Usp18, Mmp16, Homer3, Csf2,
Rimbp2, Itgb7, Ociad2, Ceacam18, Gne, Wfdc15b, Plek2, H4c2, Cfap65, Cacng3, Tent2, Nherf4, Bpifb5, Tmem54, Cpne6, Cd8b1, Ubash3b, Lrfn5, Traf3ip3, Prss22, Awat2, Neurod6, Slitrk4, Rab3gap2, Selenov,
Plcb4, Dynll2, Afm, Atp13a2, Zfp870, Tlr1, Cbarp, Btg2, Arl9, Naip1, Unc119, Tmem147, Tcl1b4, Paqr7, Lbx2, Foxe1, Tlr9, Ammecr1l, Spcs3, Prss51, Lhfpl1, Zfp763, Gbp9, Tbr1, Frmpd4,
Or5b99, Itpkb, Dcpp1, Slpi, Scpep1, Sorbs1, Rgs1, Cd53, Myh2, Podxl, Fgf9, Tpx2, Tgfb2, Ncor2, Alox5ap, St8sia1, Gbp4, Nf2, Klhl5, Gdf5, Camsap3, Agpat1, Itga2, Apoa2, Atp6v0a1,
Cyp2d26, Pabpc1l2b, Emsy, Colgalt2, Borcs5, Or55b10, Wnt10a, Tm4sf19, Psmd8, Polr2a, Spg21, Pgam5, H4c18, Crym, Cd33, Mgat1, Flcn, Dennd1b, Acp5, Wfdc3, Tes, Orai2, Dse, Gsto1, C130050O18Rik,
Ccna1, Spink5, Slc25a16, Pcdh20, Tubb2b, Trim29, Tent5c, Ngef, Mzf1, Riox2, Spindoc, Pus7, Nkx2-6, Ms4a4c, Rabgap1l, Ccdc85a, Ccdc194, Ptx4, Zfp36l1, Gucy1b1, Gria1, Defb11, Qars1, Ltb, Gas7,
Dpysl2, Gpr139, Svopl, Ott, Gm15107, Gm15085, Actc1, Pou3f2, Or52j3, Lama2, Upf3b, Laptm5, Cabp1, Hapln1, Gga2, Defb7, Or8g19, Nfyc, Hapln3, Gm35185, Ifitm7, Bmerb1, Dixdc1, Cltc, Siglecl2,
Upk1b, Pcdh17, H2ac25, Gcnt1, Timeless, Rnase2a, Alg9, Serpina1e, Hcn3, Trrap, Serinc1, Cfap126, Tfap2d, Gm13285, Cops8, Slfn5, Dip2c, Atmin, Slc25a45, Rtbdn, R3hdm2, Prmt9, Gtf3c6, Sit1, Prdm6,
Stat5b, Gramd2b, Cd2ap, Poldip3, Nupr1, Morf4l2, Gbp10, H2bc12, H2ac12, Gm13290, Gm13289, Prkcsh, Odad3, Grb2, Bcl2a1a, Tex14, Wwp1, Pde4dip, Naa35, Zfp628, Sh2b2, Zfp958, Uqcrfs1, Raet1e, Raet1b,
Parp11, Steap3, Riox1, Syt1, Slc8a3, Gm15093, Dnah3, Kitl, Guca1b, Filip1, Arhgap11a, Slc30a8, Gapvd1, Arpin, Hebp2, Pabpc1l2a, Nt5dc3, Msra, Arhgap12, Tpd52, Soat2, Hhipl2, Vmn1r253, Vmn1r243, Nrde2,
Klf9, Cnot7, Abca13, Ptgr2, Il6, Ccdc107, Pes1, Dnajc22, Tinf2, Ppef2, Nrip2, Irag1, Pax2, Erdr1x, Homer1, Zfp268, B3gat2, Rap1gap2, Igsf21, Dnah8, Ucn, Ptpre, Nrip3, Bsdc1, Sv2b,
Slc15a5, Nudt16l2, Magix, H2bc4, H2ac6, Pafah1b2, Dzip3, Cip2a, Msrb1, Rad51c, Cpsf3, Ryr3, Nfe2, Rom1, Eml3, Smok3b, Mt2, H3c3, H2bc3, Grin2b, Cyp3a57, Cog8, Slc39a1, Dock2, Ndufs5,
Krtap12-1, Fam53c, Cgas, Krt17, Crip3, Acbd6, Vil1, Ptpro, Ano9, Napa, Ubiad1, Lyzl4, Copg1, Cd14, Cd3e, Spaca3, Pan2, Psmd4, Mrps35, Dux, 2310033P09Rik, Zfp532, Ssu2, F5, Dynlt4,
Slc15a3, Omp, Lpgat1, Fam98c, Btbd19, Ddx42, Ccdc47, Vmn1r207, Slco1a1, Or8k33, Myadml2, Alox15, Milr1, Cryba1, Scn9a, Sall2, Rabif, Ccdc38, Bcl2l14, Capn6, Spty2d1, Rcan2, Uspl1, Timm13, Gemin5,
Dctd, Ube2j2, 2510009E07Rik, Fgd2, Ascl3, Akap17b, Actr5, Rab17, Plek, Mia2, Trpc5, Rtl4, Or10h5, Or10ak16, Dynlt2a2, Dynlt2a3, Adgrg7, Prelid2, H3c2, H2ac4, Slc36a4, Cimap3, Npas3, Arhgef10l, Prcc

Factor: Nr4a1 (nuclear receptor subfamily 4, group A, member 1)
